Gene set: TSC22D1
Species: Homo sapiens
Database: Enrichr library Enrichr Submissions TF-Gene Coocurrence
Set type: genes that most often occur with a transcription factor in gene lists submitted by users
Resource: http://amp.pharm.mssm.edu/Enrichr

Genes (299):
ID2, ANXA5, ZFP36, ARID5B, MRPS7, F3, BCL6, LGALS3, RTN4, PKM, HSP90B1, SPRY2, MYC, TXNIP, LGALS3BP, ITGA6, GJA1, SAT1, ID1, PRNP, PRG2, TAGLN2, SELENOP, APLP2, ATP1A1,
SPARC, SGK1, PRKAR1A, CD44, KLF2, HOOK2, SERPINH1, DUSP6, SDCBP, IFITM3, NFKBIA, PABPC1, PIK3R1, TGFBI, ZFP36L1, LAPTM4A, MAP1LC3B, CIRBP, ITM2C, CCND1, PPP1R15A, ATP5F1A, IGFBP5, B2M, NDRG1,
ACTN1, CD81, HSP90AA1, EGR1, CITED2, HES1, MAGED1, DBI, BTG2, DYNLL1, TRAF3, JUN, ACTG1, CSRP1, ABLIM1, EEF2, RPS24, ABCA1, GAPDH, SQSTM1, PDLIM1, RPL3, ENC1, GABARAPL1, THBS1,
KLF6, IRF1, CTDSP2, EPAS1, ATF3, CFL1, MSMO1, CCN1, MT2A, PLPP3, PCDHB16, S100A6, CD74, ID3, TUBA1B, ARRDC3, CA2, NCOA3, KLF9, HMGCS1, CEBPB, TUBA1A, ODC1, ALDOA, SLC38A2,
RHOB, PBX1, HSPA8, CNN3, S100A10, FHL1, LDHB, COL4A1, TSPAN13, SOX4, MARCKS, SERPINE2, ARF4, TOB1, DDIT4, ATF4, HSPA5, CAV1, CCND2, ERRFI1, PRDX1, PSMA7, ENO1, HSPH1, HIF1A,
EMP1, IER2, STMN1, FSCN1, PSAP, HNRNPA2B1, JUP, MYADM, JUNB, IGFBP7, MYH9, CEBPD, JAG1, GLUL, MXI1, TMSB10, MAP1B, SOCS2, KRT18, FLNB, LRIG1, IVNS1ABP, DDX5, LDHA, APOE,
GDF15, SMIM29, TPI1, BASP1, ANXA1, ETS2, IGFBP4, FN1, ZFP36L2, DDR2, PTMA, MARCKSL1, SLC3A2, ATP1B1, COL1A1, VIM, DDOST, MRPS12, PMP22, ITM2B, CDKN1A, ACTA2, CTNNB1, PAM, VCL,
AKAP12, LGALS1, GSN, ALCAM, MGLL, NR4A1, TCF4, NFIL3, RND3, CADM1, PTP4A3, CTSB, CST3, HOOK1, EEF1A1, RGS2, INSIG1, PSAT1, DUSP1, CTSD, PDCD4, PRSS23, EFNB2, AURKB, KLF10,
LY6E, TUBB2A, H1-2, TRIB1, HSP90AB1, DPYSL2, HSPB1, LITAF, UBC, TPT1, NFIB, SLC2A3, CALM1, NRP1, FTH1, EPRS1, MCL1, DLC1, TUBB, EIF1, PMEPA1, SLC2A1, PNRC1, TIMP1, CD63,
MORF4L2, DUSP5, TUBA4A, DNAJA1, FSTL1, FOS, RPLP0, DSTN, APP, CD9, PFN1, YWHAQ, ANXA2, H1-0, TIMP2, CLIC4, GADD45B, CLU, GNAS, GADD45A, POLR1G, BHLHE40, VEGFA, F2R, BTG1,
TIMP3, CPE, NPM1, TINAGL1, TPM1, EIF4A2, CKB, TGM2, SPP1, HERPUD1, IDH1, IRS2, IFITM2, TNS3, FASN, NPC2, DNPEP, ACTB, KLF4, CCN2, AHNAK, BNIP3L, PGK1, PRKCSH, PTPRF,
TSC22D3, IER3, IGFBP3, PHLDA1, YWHAZ, XBP1, FABP5, PXDN, PDPK1, SDC4, YWHAH, SOCS3, HSPD1, PLK2, LMNA, GPI, GRN, RPS29, CSTB, S100A4, MLF2, SERPINB8, JUND, H2AZ1
